Cyclin-dependent kinase 9 (CDK9)
Therapeutic Target Database, clinical trial target

Gene: CDK9
Synonyms: Tat-associated kinase complex catalytic subunit; TAK; Similar to cyclin-dependent kinase 9; Serine/threonine-protein kinase PITALRE; Cyclin-dependent protein kinase Cdk9; Cell division protein kinase 9; Cell division cycle 2-like protein kinase 4; CDC2L4; CDC2-related kinase; C-2K
Class: Kinase
EC number: EC 2.7.11.22
Function: Member of the cyclin-dependent kinase pair (CDK9/cyclin-T) complex, also called positive transcription elongation factor b (P-TEFb), which facilitates the transition from abortive to productive elongation by phosphorylating the CTD (C-terminal domain) of the large subunit of RNA polymerase II (RNAP II) POLR2A, SUPT5H and RDBP. This complex is inactive when in the 7SK snRNP complex form. Phosphorylates EP300, MYOD1, RPB1/POLR2A and AR, and the negative elongation factors DSIF and NELF. Regulates cytokine inducible transcription networks by facilitating promoter recognition of target transcription factors (e. g. TNF-inducible RELA/p65 activation and IL-6-inducible STAT3 signaling). Promotes RNA synthesis in genetic programs for cell growth, differentiation and viral pathogenesis. P-TEFb is also involved in cotranscriptional histone modification, mRNA processing and mRNA export. Modulates a complex network of chromatin modifications including histone H2B monoubiquitination (H2Bub1), H3 lysine 4 trimethylation (H3K4me3) and H3K36me3; integrates phosphorylation during transcription with chromatin modifications to control co-transcriptional histone mRNA processing. The CDK9/cyclin-K complex has also a kinase activity towards CTD of RNAP II and can substitute for CDK9/cyclin-T P-TEFb in vitro. Replication stress response protein; the CDK9/cyclin-K complex is required for genome integrity maintenance, by promoting cell cycle recovery from replication arrest and limiting single-stranded DNA amount in response to replication stress, thus reducing the breakdown of stalled replication forks and avoiding DNA damage. In addition, probable function in DNA repair of isoform 2 via interaction with KU70/XRCC6. Promotes cardiac myocyte enlargement. RPB1/POLR2A phosphorylation on 'Ser-2' in CTD activates transcription. AR phosphorylation modulates AR transcription factor promoter selectivity and cell growth. DSIF and NELF phosphorylation promotes transcription by inhibiting their negative effect. The phosphorylation of MYOD1 enhances its transcriptional activity and thus promotes muscle differentiation. Protein kinase involved in the regulation of transcription.

Drugs by highest clinical status
Phase 2: P276-00 (inhibitor); Flavopiridol (inhibitor)
Phase 1: AZD4573 (inhibitor); TP-1287; AZD7503; VIP-152; CYC065 (inhibitor); SNS-032 (inhibitor); BTX-A51; RGB-286638 (inhibitor)
Patented: N-(pyridin-2-yl)pyrimidin-4-amine derivative 1 (inhibitor); Aryl pyrimidine derivative 1 (inhibitor); Pyrazinylpyridine derivative 1 (inhibitor); Phenylpyridine derivative 1 (inhibitor); Phenylpyridine derivative 2 (inhibitor); Aminoarylpyridine derivative 1 (inhibitor); PMID26161698-Compound-32 (inhibitor); Bipyridine derivative 1 (inhibitor); Benzothiazine derivative 1 (inhibitor); N-(pyridin-2-yl)pyridine methylsulfone derivative 1 (inhibitor); Alkyl sulfone derivative 1 (inhibitor); 4-(thiazol-5-yl)-pyrimidine derivative 1 (inhibitor); N-phenyl-pyrimidin-4-amine derivative 1 (inhibitor); PMID26161698-Compound-25 (inhibitor); Diaryl amine derivative 1 (inhibitor); Flavopiridol analog 1 (inhibitor); N-(pyridin-2-yl)pyrimidin-4-amine derivative 2 (inhibitor); 1,5-di-substituted pyridine derivative 1 (inhibitor); 5-fluoro-N-(pyridin-2-yl)pyridin-2-amine derivative 1 (inhibitor); Nitrogen mustard derivative 1 (inhibitor); 4-(thiazol-5-yl)-pyrimidine derivative 2 (inhibitor); Indole-based analog 13 (inhibitor); Pyrazolo[1,5-a]-1,3,5-triazine derivative 1 (inhibitor); Roscovitine derivative 1 (inhibitor); Tricyclic benzimidazole derivative 1 (inhibitor); Oxazolyl methylthiothiazole derivative 1 (inhibitor)
Discontinued in Phase 3: SCH 727965 (inhibitor)
Discontinued in Phase 2: BAY 10-00394 (inhibitor)
Discontinued in Phase 1: ZK 304709 (inhibitor)
Preclinical: NVP-2 (inhibitor)
Investigative: 4-(phenyldiazenyl)-1H-pyrazole-3,5-diamine (inhibitor); Deschloroflavopiridol (binder); MERIOLIN 7 (inhibitor); MERIOLIN 8 (inhibitor); PMID20873740C18 (inhibitor); MERIOLIN 1 (inhibitor); MERIOLIN 4 (inhibitor); MERIOLIN 6 (inhibitor); MERIOLIN 5 (inhibitor); MERIOLIN 3 (inhibitor); MERIOLIN 2 (inhibitor); 3-((3,5-diamino-1H-pyrazol-4-yl)diazenyl)phenol (inhibitor); PMID19115845C89S (inhibitor); 4-[(3,5-diamino-1H-pyrazol-4-yl)diazenyl]phenol (inhibitor)
